Organism: Saccharomyces cerevisiae S288C
Source: Saccharomyces Genome Database phenotype annotations (part 1 of 2)

Genes whose perturbation gives this phenotype (266):
- AAC3: null, systematic mutation set, 1 on a scale of 1 to 3, where 3 indicates the highest sensitivity PMID:26341223
- ADA2: null, systematic mutation set, 1 on a scale of 1 to 3, where 3 indicates the highest sensitivity PMID:26341223
- ADO1: null, systematic mutation set, 2 on a scale of 1 to 3, where 3 indicates the highest sensitivity PMID:26341223
- AEP3: null, systematic mutation set, 1 on a scale of 1 to 3, where 3 indicates the highest sensitivity PMID:26341223
- AFG3: null, heterozygous diploid, systematic mutation set PMID:15166135; null, systematic mutation set PMID:15166135
- AIM29: null, systematic mutation set, 2 on a scale of 1 to 3, where 3 indicates the highest sensitivity PMID:26341223
- AIM44: null, classical genetics PMID:21810245
- AKR1: null, systematic mutation set, 2 on a scale of 1 to 3, where 3 indicates the highest sensitivity PMID:26341223
- ALT1: null, systematic mutation set, 2 on a scale of 1 to 3, where 3 indicates the highest sensitivity PMID:26341223
- AMN1: null, classical genetics, null mutant is sensitized to caspofungin PMID:35361876; null, classical genetics, null mutant is sensitized to caspofungin; regrowth phase is much slower in the null mutant at 0.2 μg PMID:35361876
- APL5: null, systematic mutation set, 2 on a scale of 1 to 3, where 3 indicates the highest sensitivity PMID:26341223
- APL6 (AP-3 complex subunit beta): null, systematic mutation set, 1 on a scale of 1 to 3, where 3 indicates the highest sensitivity PMID:26341223
- APM3: null, systematic mutation set, 1 on a scale of 1 to 3, where 3 indicates the highest sensitivity PMID:26341223
- APQ12: null, systematic mutation set, 2 on a scale of 1 to 3, where 3 indicates the highest sensitivity PMID:26341223
- ARC18: null, systematic mutation set, 2 on a scale of 1 to 3, where 3 indicates the highest sensitivity PMID:26341223
- ARD1: null, systematic mutation set PMID:15166135
- ARG82: null, systematic mutation set, slow growth on 100 ng/mL, no growth on 200 ng/mL PMID:15166135; null, systematic mutation set, 1 on a scale of 1 to 3, where 3 indicates the highest sensitivity PMID:26341223
- ASF1: null, systematic mutation set, 2 on a scale of 1 to 3, where 3 indicates the highest sensitivity PMID:26341223
- ATG15: null, systematic mutation set, 1 on a scale of 1 to 3, where 3 indicates the highest sensitivity PMID:26341223
- ATG8: null, systematic mutation set, 1 on a scale of 1 to 3, where 3 indicates the highest sensitivity PMID:26341223
- ATP12: null, systematic mutation set, 2 on a scale of 1 to 3, where 3 indicates the highest sensitivity PMID:26341223
- ATP22: null, systematic mutation set, 1 on a scale of 1 to 3, where 3 indicates the highest sensitivity PMID:26341223
- BCK1: null, classical genetics, hypersensitive PMID:14665455; null, systematic mutation set PMID:15388447; null, systematic mutation set, 2 on a scale of 1 to 3, where 3 indicates the highest sensitivity PMID:26341223; 1 more
- BDF1: null, systematic mutation set, 3 on a scale of 1 to 3, where 3 indicates the highest sensitivity PMID:26341223
- BEM1: null, systematic mutation set, 2 on a scale of 1 to 3, where 3 indicates the highest sensitivity PMID:26341223
- BEM2: null, systematic mutation set, 2 on a scale of 1 to 3, where 3 indicates the highest sensitivity PMID:26341223
- BEM4 (Bem4p): null, systematic mutation set, 1 on a scale of 1 to 3, where 3 indicates the highest sensitivity PMID:26341223
- BNI1: null, systematic mutation set, 1 on a scale of 1 to 3, where 3 indicates the highest sensitivity PMID:26341223
- BNI4 (Bni4p): null, systematic mutation set, 2 on a scale of 1 to 3, where 3 indicates the highest sensitivity PMID:26341223
- BSD2: null, systematic mutation set, 2 on a scale of 1 to 3, where 3 indicates the highest sensitivity PMID:26341223
- BUB3: null, systematic mutation set, 1 on a scale of 1 to 3, where 3 indicates the highest sensitivity PMID:26341223
- BUD22: null, systematic mutation set, 1 on a scale of 1 to 3, where 3 indicates the highest sensitivity PMID:26341223
- BUD25: null, systematic mutation set, 1 on a scale of 1 to 3, where 3 indicates the highest sensitivity PMID:26341223
- BUD32 (serine/threonine protein kinase BUD32): null, systematic mutation set, 2 on a scale of 1 to 3, where 3 indicates the highest sensitivity PMID:26341223
- BUR2: null, systematic mutation set, 2 on a scale of 1 to 3, where 3 indicates the highest sensitivity PMID:26341223
- CAF40: null, systematic mutation set, 1 on a scale of 1 to 3, where 3 indicates the highest sensitivity PMID:26341223
- CAX4: null, systematic mutation set, 2 on a scale of 1 to 3, where 3 indicates the highest sensitivity PMID:26341223
- CCR4: null, systematic mutation set PMID:15388447; null, systematic mutation set, 3 on a scale of 1 to 3, where 3 indicates the highest sensitivity PMID:26341223
- CCT2 (chaperonin-containing T-complex subunit CCT2): null, heterozygous diploid, systematic mutation set PMID:15166135
- CDA1: null, classical genetics PMID:34482605
- CDC1: conditional, classical genetics, permissive temperature (27°C) PMID:25165136
- CDC14: reduction of function, classical genetics, acutely sensitive PMID:36876065
- CDC40: null, systematic mutation set, slow growth on 100 ng/mL, no growth on 200 ng/mL PMID:15166135; null, systematic mutation set, 1 on a scale of 1 to 3, where 3 indicates the highest sensitivity PMID:26341223
- CHC1: null, systematic mutation set PMID:15388447; null, systematic mutation set, 2 on a scale of 1 to 3, where 3 indicates the highest sensitivity PMID:26341223
- CHS1: null, classical genetics PMID:34482605
- CHS3 (chitin synthase CHS3): null, classical genetics, slight increase in sensitivity PMID:14665455; null, heterozygous diploid, systematic mutation set PMID:15166135; null, systematic mutation set, slow growth on 100 ng/mL, no growth on 200 ng/mL PMID:15166135; 3 more
- CHS5: null, systematic mutation set, slow growth on 100 ng/mL, no growth on 200 ng/mL PMID:15166135; null, systematic mutation set, 2 on a scale of 1 to 3, where 3 indicates the highest sensitivity PMID:26341223
- CHS6: null, systematic mutation set, slow growth on 100 ng/mL, no growth on 200 ng/mL PMID:15166135; null, systematic mutation set, 2 on a scale of 1 to 3, where 3 indicates the highest sensitivity PMID:26341223
- CHS7: null, systematic mutation set, slow growth on 100 ng/mL, no growth on 200 ng/mL PMID:15166135; null, systematic mutation set PMID:15388447; null, systematic mutation set, 2 on a scale of 1 to 3, where 3 indicates the highest sensitivity PMID:26341223
- CLA4: null, systematic mutation set, 1 on a scale of 1 to 3, where 3 indicates the highest sensitivity PMID:26341223
- CNM67 (Cnm67p): null, systematic mutation set, 3 on a scale of 1 to 3, where 3 indicates the highest sensitivity PMID:26341223
- CRD1: null, classical genetics PMID:17702459
- CRH1: null, classical genetics PMID:34482605
- CTK1: null, systematic mutation set, 3 on a scale of 1 to 3, where 3 indicates the highest sensitivity PMID:26341223
- CTK2: null, systematic mutation set, 3 on a scale of 1 to 3, where 3 indicates the highest sensitivity PMID:26341223
- CTK3: null, systematic mutation set, 3 on a scale of 1 to 3, where 3 indicates the highest sensitivity PMID:26341223
- CWH41: null, systematic mutation set, 2 on a scale of 1 to 3, where 3 indicates the highest sensitivity PMID:26341223
- CYC8: null, systematic mutation set, 2 on a scale of 1 to 3, where 3 indicates the highest sensitivity PMID:26341223
- DEF1: null, systematic mutation set, 2 on a scale of 1 to 3, where 3 indicates the highest sensitivity PMID:26341223
- DFG10 (putative polyprenol reductase): null, systematic mutation set, 1 on a scale of 1 to 3, where 3 indicates the highest sensitivity PMID:26341223
- DHH1: null, systematic mutation set, 2 on a scale of 1 to 3, where 3 indicates the highest sensitivity PMID:26341223
- DIA2: null, systematic mutation set, 1 on a scale of 1 to 3, where 3 indicates the highest sensitivity PMID:26341223
- DRS2: null, systematic mutation set, 2 on a scale of 1 to 3, where 3 indicates the highest sensitivity PMID:26341223
- ECM22: reduction of function, systematic mutation set PMID:34663920
- ELM1: null, classical genetics PMID:24486034; null, systematic mutation set, 2 on a scale of 1 to 3, where 3 indicates the highest sensitivity PMID:26341223
- ELP3: null, systematic mutation set, 1 on a scale of 1 to 3, where 3 indicates the highest sensitivity PMID:26341223
- ELP4: null, systematic mutation set, 1 on a scale of 1 to 3, where 3 indicates the highest sensitivity PMID:26341223
- END3: null, systematic mutation set, 2 on a scale of 1 to 3, where 3 indicates the highest sensitivity PMID:26341223
- ERG2: null, systematic mutation set, 3 on a scale of 1 to 3, where 3 indicates the highest sensitivity PMID:26341223; null, classical genetics, YPD PMID:33094814
- ERG5: null, systematic mutation set PMID:15388447; null, systematic mutation set, 2 on a scale of 1 to 3, where 3 indicates the highest sensitivity PMID:26341223; null, classical genetics PMID:29263028
- ERG6: null, systematic mutation set PMID:15388447; null, systematic mutation set, 2 on a scale of 1 to 3, where 3 indicates the highest sensitivity PMID:26341223
- EST1: null, systematic mutation set, 2 on a scale of 1 to 3, where 3 indicates the highest sensitivity PMID:26341223
- FEN2: null, systematic mutation set, 3 on a scale of 1 to 3, where 3 indicates the highest sensitivity PMID:26341223
- FKS1: null, classical genetics, hypersensitive PMID:14665455; null, classical genetics PMID:15166135; null, heterozygous diploid PMID:15166135; 2 more
- FLO1: null, classical genetics PMID:34482605
- FLX1: null, systematic mutation set, 1 on a scale of 1 to 3, where 3 indicates the highest sensitivity PMID:26341223
- FPS1: null, systematic mutation set, 2 on a scale of 1 to 3, where 3 indicates the highest sensitivity PMID:26341223
- GCN5: null, systematic mutation set, 1 on a scale of 1 to 3, where 3 indicates the highest sensitivity PMID:26341223
- GLN3: null, systematic mutation set, 2 on a scale of 1 to 3, where 3 indicates the highest sensitivity PMID:26341223
- GLO3: reduction of function, systematic mutation set PMID:34663920
- GLY1: null, heterozygous diploid, systematic mutation set PMID:15166135; null, systematic mutation set PMID:15166135
- GPH1: null, systematic mutation set, 2 on a scale of 1 to 3, where 3 indicates the highest sensitivity PMID:26341223
- GRX5: null, systematic mutation set, 2 on a scale of 1 to 3, where 3 indicates the highest sensitivity PMID:26341223
- GTA1: null, systematic mutation set, 1 on a scale of 1 to 3, where 3 indicates the highest sensitivity PMID:26341223
- HDA1: null, systematic mutation set, 1 on a scale of 1 to 3, where 3 indicates the highest sensitivity PMID:26341223
- HDA2: null, systematic mutation set, 1 on a scale of 1 to 3, where 3 indicates the highest sensitivity PMID:26341223
- HIT1: null, systematic mutation set, 1 on a scale of 1 to 3, where 3 indicates the highest sensitivity PMID:26341223
- HMG1: reduction of function, systematic mutation set PMID:34663920
- HMG2: reduction of function, systematic mutation set PMID:34663920
- HNT3: null, systematic mutation set, 1 on a scale of 1 to 3, where 3 indicates the highest sensitivity PMID:26341223
- HOG1: reduction of function, systematic mutation set PMID:34663920
- HOM6: null, systematic mutation set, 3 on a scale of 1 to 3, where 3 indicates the highest sensitivity PMID:26341223
- HPR1: null, systematic mutation set, 2 on a scale of 1 to 3, where 3 indicates the highest sensitivity PMID:26341223
- HSL7: null, systematic mutation set, 1 on a scale of 1 to 3, where 3 indicates the highest sensitivity PMID:26341223
- HSP12: null, systematic mutation set, 2 on a scale of 1 to 3, where 3 indicates the highest sensitivity PMID:26341223
- HTL1: null, systematic mutation set, 2 on a scale of 1 to 3, where 3 indicates the highest sensitivity PMID:26341223
- HTZ1: null, systematic mutation set, 1 on a scale of 1 to 3, where 3 indicates the highest sensitivity PMID:26341223
- HUR1 (Hur1p): null, systematic mutation set, 1 on a scale of 1 to 3, where 3 indicates the highest sensitivity PMID:26341223
- IES6 (Ies6p): null, systematic mutation set, 1 on a scale of 1 to 3, where 3 indicates the highest sensitivity PMID:26341223
- IKI3: null, systematic mutation set, 2 on a scale of 1 to 3, where 3 indicates the highest sensitivity PMID:26341223
- ILM1: null, systematic mutation set, slow growth on 100 ng/mL, no growth on 200 ng/mL PMID:15166135; null, systematic mutation set PMID:15388447; null, systematic mutation set, 2 on a scale of 1 to 3, where 3 indicates the highest sensitivity PMID:26341223
- ILV1: null, systematic mutation set, 2 on a scale of 1 to 3, where 3 indicates the highest sensitivity PMID:26341223
- IMP21: null, systematic mutation set, 1 on a scale of 1 to 3, where 3 indicates the highest sensitivity PMID:26341223
- IPI1: null, heterozygous diploid, systematic mutation set PMID:15166135
- IRC23: null, classical genetics PMID:34482605
- KGD1: null, systematic mutation set, 1 on a scale of 1 to 3, where 3 indicates the highest sensitivity PMID:26341223
- KIN1: reduction of function, systematic mutation set PMID:34663920
- KSS1: null, systematic mutation set, 1 on a scale of 1 to 3, where 3 indicates the highest sensitivity PMID:26341223
- KTI12: null, systematic mutation set, 1 on a scale of 1 to 3, where 3 indicates the highest sensitivity PMID:26341223
- LOA1: null, systematic mutation set PMID:15166135; null, systematic mutation set, 1 on a scale of 1 to 3, where 3 indicates the highest sensitivity PMID:26341223
- LST7: null, systematic mutation set, 1 on a scale of 1 to 3, where 3 indicates the highest sensitivity PMID:26341223
- MEH1: null, systematic mutation set, 2 on a scale of 1 to 3, where 3 indicates the highest sensitivity PMID:26341223
- MID2: null, systematic mutation set PMID:15388447; null, systematic mutation set, 1 on a scale of 1 to 3, where 3 indicates the highest sensitivity PMID:26341223
- MKK1: null, systematic mutation set, 1 on a scale of 1 to 3, where 3 indicates the highest sensitivity PMID:26341223; reduction of function, systematic mutation set PMID:34663920
- MKK2: null, systematic mutation set, 1 on a scale of 1 to 3, where 3 indicates the highest sensitivity PMID:26341223
- MNN10: null, systematic mutation set PMID:15166135; null, systematic mutation set PMID:15388447; null, systematic mutation set, 3 on a scale of 1 to 3, where 3 indicates the highest sensitivity PMID:26341223
- MOG1: null, classical genetics PMID:21810245
- MSL1: null, systematic mutation set, 1 on a scale of 1 to 3, where 3 indicates the highest sensitivity PMID:26341223
- MSN5: null, systematic mutation set, 2 on a scale of 1 to 3, where 3 indicates the highest sensitivity PMID:26341223
- NBA1: null, systematic mutation set, 1 on a scale of 1 to 3, where 3 indicates the highest sensitivity PMID:26341223
- NCS6: null, systematic mutation set, 1 on a scale of 1 to 3, where 3 indicates the highest sensitivity PMID:26341223
- NHA1: null, systematic mutation set, 3 on a scale of 1 to 3, where 3 indicates the highest sensitivity PMID:26341223
- NNF2: null, systematic mutation set, 2 on a scale of 1 to 3, where 3 indicates the highest sensitivity PMID:26341223
- NOT5: null, systematic mutation set, 2 on a scale of 1 to 3, where 3 indicates the highest sensitivity PMID:26341223
- NPL3: null, systematic mutation set, slow growth on 100 ng/mL, no growth on 200 ng/mL PMID:15166135; null, systematic mutation set PMID:15388447; null, systematic mutation set, 2 on a scale of 1 to 3, where 3 indicates the highest sensitivity PMID:26341223
- NPL6: null, systematic mutation set, 3 on a scale of 1 to 3, where 3 indicates the highest sensitivity PMID:26341223
- OCH1: null, systematic mutation set, 3 on a scale of 1 to 3, where 3 indicates the highest sensitivity PMID:26341223
- OPT2: null, systematic mutation set, 1 on a scale of 1 to 3, where 3 indicates the highest sensitivity PMID:26341223
- OST4 (olichyl-diphosphooligosaccharide--protein glycotransferase OST4): null, systematic mutation set, 1 on a scale of 1 to 3, where 3 indicates the highest sensitivity PMID:26341223
- PAF1 (Paf1p): null, systematic mutation set, 1 on a scale of 1 to 3, where 3 indicates the highest sensitivity PMID:26341223
- PAL1: null, systematic mutation set, 2 on a scale of 1 to 3, where 3 indicates the highest sensitivity PMID:26341223
- PDR17: null, systematic mutation set, 1 on a scale of 1 to 3, where 3 indicates the highest sensitivity PMID:26341223

Phenotype: resistance to chemicals: decreased (caspofungin)
Parent terms: is a resistance to chemicals: decreased
